Organism: Homo sapiens
Source: miEAA, miRWalk GO mature

microRNAs (45):
- hsa-let-7a-5p
- hsa-let-7b-5p
- hsa-let-7c-5p
- hsa-miR-100-5p
- hsa-miR-101-3p
- hsa-miR-10a-5p
- hsa-miR-124-3p
- hsa-miR-125b-5p
- hsa-miR-128-3p
- hsa-miR-132-3p
- hsa-miR-135b-5p
- hsa-miR-137-3p
- hsa-miR-141-3p
- hsa-miR-143-3p
- hsa-miR-146a-5p
- hsa-miR-146b-5p
- hsa-miR-16-5p
- hsa-miR-17-5p
- hsa-miR-181a-5p
- hsa-miR-1908-5p
- hsa-miR-192-5p
- hsa-miR-196a-5p
- hsa-miR-204-5p
- hsa-miR-21-5p
- hsa-miR-215-5p
- hsa-miR-24-3p
- hsa-miR-26b-5p
- hsa-miR-296-3p
- hsa-miR-299-5p
- hsa-miR-30a-5p
- hsa-miR-31-5p
- hsa-miR-320a-3p
- hsa-miR-331-3p
- hsa-miR-335-5p
- hsa-miR-375-3p
- hsa-miR-3934-5p
- hsa-miR-423-3p
- hsa-miR-449c-5p
- hsa-miR-615-3p
- hsa-miR-633
- hsa-miR-652-3p
- hsa-miR-744-5p
- hsa-miR-93-5p
- hsa-miR-98-5p
- hsa-miR-99a-5p

microRNA set: GO0033280 response to vitamin d
